Compound: medazepam
Species: Rattus norvegicus
Database: DrugCentral

Targets (16):
- Gabra1 (gamma-aminobutyric acid type A receptor subunit alpha 1): pKi 6.28; ion channel
- Gabra2 (gamma-aminobutyric acid type A receptor subunit alpha 2): pKi 6.28; ion channel
- Gabra3 (gamma-aminobutyric acid type A receptor subunit alpha 3): pKi 6.28; ion channel
- Gabra4 (gamma-aminobutyric acid type A receptor subunit alpha 4): pKi 6.28; ion channel
- Gabra5 (gamma-aminobutyric acid type A receptor subunit alpha 5): pKi 6.28; ion channel
- Gabra6 (gamma-aminobutyric acid type A receptor subunit alpha6): pKi 6.28; ion channel
- Gabrb1 (gamma-aminobutyric acid type A receptor subunit beta1): pKi 6.28; ion channel
- Gabrb2 (gamma-aminobutyric acid type A receptor subunit beta 2): pKi 6.28; ion channel
- Gabrb3 (gamma-aminobutyric acid type A receptor subunit beta 3): pKi 6.28; ion channel
- Gabrd (gamma-aminobutyric acid type A receptor subunit delta): pKi 6.28; ion channel
- Gabre (gamma-aminobutyric acid type A receptor subunit epsilon): pKi 6.28; ion channel
- Gabrg1 (gamma-aminobutyric acid type A receptor subunit gamma 1): pKi 6.28; ion channel
- Gabrg2 (gamma-aminobutyric acid type A receptor subunit gamma 2): pKi 6.28; ion channel
- Gabrg3 (gamma-aminobutyric acid type A receptor subunit gamma 3): pKi 6.28; ion channel
- Gabrp (gamma-aminobutyric acid type A receptor subunit pi): pKi 6.28; ion channel
- Gabrq (gamma-aminobutyric acid type A receptor subunit theta): pKi 6.28; ion channel
